microRNA set: skeletal system development (GO:0001501)
Species: Homo sapiens
Database: miEAA, GO Annotations indirect mature

microRNAs (1240):
hsa-miR-205-5p, hsa-miR-6074, hsa-miR-152-3p, hsa-miR-4753-3p, hsa-miR-92b-3p, hsa-miR-5590-3p, hsa-miR-6780a-3p, hsa-miR-4260, hsa-miR-183-5p, hsa-miR-8058, hsa-miR-302c-3p, hsa-miR-372-5p, hsa-miR-6777-3p, hsa-miR-6751-5p, hsa-miR-377-3p, hsa-miR-548n, hsa-miR-129-2-3p, hsa-miR-4797-5p, hsa-miR-338-5p, hsa-miR-520g-3p, hsa-miR-4723-3p, hsa-miR-375-3p, hsa-miR-486-3p, hsa-miR-3924, hsa-miR-4262,
hsa-miR-3622b-5p, hsa-miR-634, hsa-miR-2909, hsa-miR-148b-3p, hsa-miR-1246, hsa-miR-8072, hsa-miR-548ac, hsa-miR-548ak, hsa-miR-4709-3p, hsa-miR-7153-5p, hsa-miR-466, hsa-miR-7160-5p, hsa-miR-616-5p, hsa-miR-3128, hsa-miR-548g-5p, hsa-miR-4691-5p, hsa-miR-19b-1-5p, hsa-miR-331-3p, hsa-miR-3960, hsa-miR-588, hsa-miR-4799-3p, hsa-miR-151a-5p, hsa-miR-5582-3p, hsa-miR-1-5p, hsa-miR-573,
hsa-miR-625-5p, hsa-miR-5692c, hsa-miR-6884-5p, hsa-miR-4287, hsa-miR-4659a-5p, hsa-miR-511-5p, hsa-miR-744-5p, hsa-miR-593-5p, hsa-miR-5010-3p, hsa-miR-377-5p, hsa-miR-4700-5p, hsa-miR-1322, hsa-miR-6740-5p, hsa-miR-612, hsa-miR-296-3p, hsa-miR-503-5p, hsa-miR-6742-3p, hsa-miR-374b-3p, hsa-miR-508-5p, hsa-miR-2392, hsa-miR-372-3p, hsa-miR-548s, hsa-miR-569, hsa-miR-1269b, hsa-miR-4482-3p,
hsa-miR-516a-3p, hsa-miR-6127, hsa-miR-545-5p, hsa-miR-378f, hsa-miR-519d-3p, hsa-miR-6875-5p, hsa-miR-125b-5p, hsa-miR-3913-5p, hsa-miR-3135b, hsa-miR-548b-5p, hsa-miR-6846-5p, hsa-miR-10a-5p, hsa-miR-7851-3p, hsa-miR-548ay-3p, hsa-miR-548t-3p, hsa-miR-542-3p, hsa-miR-335-5p, hsa-miR-582-5p, hsa-miR-1908-3p, hsa-miR-339-3p, hsa-miR-4778-3p, hsa-miR-7159-5p, hsa-miR-548at-5p, hsa-miR-7852-3p, hsa-miR-1179,
hsa-miR-520e-3p, hsa-miR-1272, hsa-miR-194-5p, hsa-miR-148b-5p, hsa-miR-4760-3p, hsa-miR-548ah-3p, hsa-miR-4498, hsa-miR-3120-5p, hsa-miR-5189-5p, hsa-miR-759, hsa-miR-3183, hsa-miR-4799-5p, hsa-miR-548az-3p, hsa-miR-99a-5p, hsa-miR-129-5p, hsa-miR-8084, hsa-miR-767-5p, hsa-miR-5008-5p, hsa-miR-320b, hsa-miR-676-5p, hsa-let-7e-5p, hsa-miR-520b-3p, hsa-miR-4477a, hsa-miR-320e, hsa-miR-3650,
hsa-miR-548y, hsa-miR-3123, hsa-miR-548au-5p, hsa-miR-99b-3p, hsa-miR-6814-5p, hsa-miR-4760-5p, hsa-miR-3692-5p, hsa-miR-1343-5p, hsa-miR-3935, hsa-miR-128-3p, hsa-miR-92a-2-5p, hsa-miR-766-3p, hsa-miR-767-3p, hsa-miR-138-5p, hsa-miR-4665-5p, hsa-miR-28-5p, hsa-miR-6894-3p, hsa-miR-6785-5p, hsa-miR-4768-5p, hsa-miR-452-3p, hsa-miR-4701-3p, hsa-miR-3689c, hsa-miR-29b-2-5p, hsa-miR-455-5p, hsa-miR-451a,
hsa-miR-6754-3p, hsa-miR-3192-5p, hsa-miR-6792-3p, hsa-miR-583, hsa-miR-4441, hsa-miR-7162-3p, hsa-miR-6882-5p, hsa-miR-6840-3p, hsa-miR-300, hsa-miR-524-5p, hsa-miR-1281, hsa-miR-4769-3p, hsa-miR-5588-5p, hsa-miR-221-5p, hsa-miR-6736-5p, hsa-miR-4790-5p, hsa-miR-449a, hsa-miR-4755-5p, hsa-miR-574-3p, hsa-miR-6514-5p, hsa-miR-548o-5p, hsa-miR-4455, hsa-miR-548t-5p, hsa-miR-4314, hsa-miR-762,
hsa-miR-369-3p, hsa-miR-6754-5p, hsa-miR-3065-5p, hsa-miR-1273h-5p, hsa-miR-6807-5p, hsa-miR-31-5p, hsa-miR-423-5p, hsa-miR-19b-3p, hsa-miR-1270, hsa-miR-3915, hsa-miR-5192, hsa-miR-6721-5p, hsa-miR-671-5p, hsa-miR-1233-5p, hsa-miR-6801-5p, hsa-miR-576-3p, hsa-miR-4470, hsa-miR-548aj-3p, hsa-miR-4295, hsa-miR-21-3p, hsa-miR-627-3p, hsa-miR-1236-3p, hsa-miR-6090, hsa-miR-25-5p, hsa-miR-504-3p,
hsa-miR-141-3p, hsa-miR-6729-5p, hsa-miR-548ae-5p, hsa-miR-4768-3p, hsa-miR-2278, hsa-miR-4516, hsa-miR-93-3p, hsa-miR-185-3p, hsa-miR-340-5p, hsa-let-7b-3p, hsa-miR-4485-5p, hsa-miR-6516-5p, hsa-miR-5739, hsa-miR-29b-1-5p, hsa-miR-485-3p, hsa-miR-497-5p, hsa-miR-6874-3p, hsa-miR-4668-5p, hsa-miR-5091, hsa-miR-25-3p, hsa-miR-4443, hsa-miR-1252-3p, hsa-miR-6857-5p, hsa-miR-1913, hsa-miR-6883-5p,
hsa-miR-197-3p, hsa-miR-6510-3p, hsa-miR-3145-5p, hsa-miR-590-3p, hsa-miR-6813-5p, hsa-miR-432-5p, hsa-miR-29a-3p, hsa-miR-548u, hsa-miR-498-5p, hsa-miR-4477b, hsa-miR-519b-3p, hsa-miR-6715b-5p, hsa-miR-7112-3p, hsa-miR-6888-3p, hsa-miR-4769-5p, hsa-miR-8064, hsa-miR-5589-5p, hsa-miR-4286, hsa-miR-30e-5p, hsa-miR-128-2-5p, hsa-miR-592, hsa-let-7c-5p, hsa-miR-6868-3p, hsa-miR-661, hsa-miR-6769a-5p,
hsa-miR-4694-5p, hsa-miR-4273, hsa-miR-6079, hsa-miR-1287-3p, hsa-miR-4795-5p, hsa-miR-654-5p, hsa-miR-4446-3p, hsa-miR-10a-3p, hsa-miR-3911, hsa-miR-6165, hsa-miR-16-5p, hsa-miR-4310, hsa-miR-3606-3p, hsa-miR-619-3p, hsa-miR-6848-5p, hsa-miR-338-3p, hsa-miR-4796-3p, hsa-miR-3160-5p, hsa-miR-4724-3p, hsa-miR-3689a-3p, hsa-miR-3666, hsa-miR-6499-3p, hsa-miR-6869-5p, hsa-miR-4784, hsa-miR-3977,
hsa-miR-24-3p, hsa-miR-636, hsa-miR-4644, hsa-miR-451b, hsa-miR-6758-5p, hsa-miR-101-3p, hsa-miR-3529-3p, hsa-miR-4496, hsa-miR-5580-3p, hsa-miR-302d-3p, hsa-miR-6817-5p, hsa-miR-6078, hsa-miR-548ad-5p, hsa-miR-548a-3p, hsa-miR-6826-3p, hsa-miR-6849-3p, hsa-miR-4326, hsa-miR-513b-5p, hsa-miR-2467-3p, hsa-miR-23a-5p, hsa-miR-1279, hsa-miR-3171, hsa-miR-5691, hsa-miR-4795-3p, hsa-miR-8057,
hsa-miR-4530, hsa-miR-33a-5p, hsa-miR-1225-3p, hsa-miR-589-5p, hsa-miR-18a-3p, hsa-miR-5001-3p, hsa-miR-1251-5p, hsa-miR-6749-3p, hsa-miR-371b-5p, hsa-miR-887-5p, hsa-miR-143-3p, hsa-miR-363-3p, hsa-miR-28-3p, hsa-miR-6836-3p, hsa-miR-3910, hsa-miR-6864-3p, hsa-miR-7110-3p, hsa-miR-567, hsa-miR-6124, hsa-miR-6766-3p, hsa-miR-518d-3p, hsa-miR-4638-5p, hsa-miR-6770-5p, hsa-miR-548h-3p, hsa-miR-486-5p,
hsa-miR-5588-3p, hsa-miR-744-3p, hsa-miR-129-1-3p, hsa-miR-20a-5p, hsa-miR-3150a-3p, hsa-miR-3074-3p, hsa-miR-513c-3p, hsa-miR-8087, hsa-miR-1827, hsa-miR-5708, hsa-miR-3665, hsa-miR-124-3p, hsa-miR-6819-3p, hsa-miR-6817-3p, hsa-miR-548ar-5p, hsa-miR-4643, hsa-miR-142-3p, hsa-miR-335-3p, hsa-miR-6855-5p, hsa-miR-4269, hsa-miR-3618, hsa-miR-125a-5p, hsa-miR-23b-3p, hsa-miR-1285-5p, hsa-miR-6069,
hsa-miR-766-5p, hsa-miR-200a-3p, hsa-miR-6887-3p, hsa-miR-6805-5p, hsa-miR-4649-3p, hsa-miR-6798-5p, hsa-miR-3124-3p, hsa-miR-3619-5p, hsa-miR-6870-5p, hsa-miR-3156-3p, hsa-miR-520h, hsa-miR-3187-3p, hsa-miR-5190, hsa-miR-8055, hsa-miR-875-5p, hsa-miR-4447, hsa-miR-3613-3p, hsa-miR-4762-5p, hsa-miR-548o-3p, hsa-miR-95-5p, hsa-miR-769-3p, hsa-miR-367-3p, hsa-miR-4683, hsa-miR-6756-3p, hsa-miR-218-5p,
hsa-miR-4779, hsa-miR-181c-5p, hsa-miR-7106-5p, hsa-miR-4525, hsa-miR-199b-5p, hsa-miR-3685, hsa-miR-367-5p, hsa-miR-5584-5p, hsa-miR-93-5p, hsa-miR-7847-3p, hsa-miR-6085, hsa-miR-548am-3p, hsa-miR-658, hsa-miR-6887-5p, hsa-miR-190a-5p, hsa-miR-4659b-5p, hsa-miR-6769b-3p, hsa-miR-376a-3p, hsa-miR-765, hsa-miR-1911-5p, hsa-miR-548aj-5p, hsa-miR-223-5p, hsa-miR-5684, hsa-miR-141-5p, hsa-miR-4716-3p,
hsa-miR-4725-3p, hsa-miR-3661, hsa-miR-148a-3p, hsa-miR-873-3p, hsa-miR-5585-3p, hsa-miR-3179, hsa-miR-6776-5p, hsa-miR-4510, hsa-miR-29c-3p, hsa-miR-651-3p, hsa-miR-802, hsa-miR-8076, hsa-miR-6732-3p, hsa-miR-193b-5p, hsa-miR-92a-3p, hsa-miR-770-5p, hsa-miR-142-5p, hsa-miR-8077, hsa-miR-608, hsa-miR-186-5p, hsa-miR-374a-5p, hsa-miR-342-3p, hsa-miR-4450, hsa-miR-6779-5p, hsa-miR-550b-2-5p,
hsa-miR-1237-3p, hsa-miR-3119, hsa-miR-8083, hsa-miR-6799-5p, hsa-miR-603, hsa-miR-146a-5p, hsa-miR-6850-3p, hsa-miR-7161-5p, hsa-miR-6819-5p, hsa-miR-4487, hsa-miR-1277-5p, hsa-miR-19a-3p, hsa-miR-6878-3p, hsa-miR-1250-3p, hsa-miR-15a-5p, hsa-miR-6501-5p, hsa-miR-6764-3p, hsa-miR-4478, hsa-miR-548d-3p, hsa-miR-330-3p, hsa-miR-4720-5p, hsa-miR-149-3p, hsa-miR-642b-5p, hsa-miR-5011-5p, hsa-miR-520a-3p,
hsa-miR-548x-5p, hsa-miR-485-5p, hsa-miR-6781-5p, hsa-miR-378e, hsa-miR-4313, hsa-miR-199a-3p, hsa-miR-3679-3p, hsa-miR-550a-3-5p, hsa-miR-384, hsa-miR-4309, hsa-miR-6859-3p, hsa-miR-623, hsa-miR-5010-5p, hsa-miR-324-5p, hsa-miR-181a-5p, hsa-miR-4463, hsa-miR-4290, hsa-miR-3184-5p, hsa-miR-7109-3p, hsa-miR-6815-3p, hsa-miR-9-3p, hsa-miR-6860, hsa-miR-145-3p, hsa-miR-4469, hsa-miR-17-3p,
hsa-miR-4472, hsa-miR-450b-5p, hsa-miR-512-3p, hsa-miR-3646, hsa-miR-378h, hsa-miR-18a-5p, hsa-miR-4257, hsa-miR-4707-5p, hsa-miR-548ar-3p, hsa-miR-3155b, hsa-miR-548m, hsa-miR-302e, hsa-miR-6780a-5p, hsa-miR-6881-3p, hsa-miR-6771-5p, hsa-miR-581, hsa-miR-136-3p, hsa-miR-378a-5p, hsa-miR-939-5p, hsa-miR-1249-5p, hsa-miR-1226-3p, hsa-miR-431-5p, hsa-miR-6731-5p, hsa-miR-3689b-3p, hsa-miR-6513-5p,
hsa-miR-15b-5p, hsa-miR-6778-5p, hsa-miR-4782-5p, hsa-miR-301a-3p, hsa-miR-5004-5p, hsa-let-7g-5p, hsa-miR-4786-3p, hsa-miR-519c-3p, hsa-miR-3122, hsa-miR-551b-5p, hsa-miR-3662, hsa-miR-5003-5p, hsa-miR-337-3p, hsa-miR-4673, hsa-miR-8063, hsa-miR-8485, hsa-miR-548f-3p, hsa-miR-548j-5p, hsa-miR-7156-5p, hsa-miR-6134, hsa-miR-4715-3p, hsa-miR-98-3p, hsa-miR-6514-3p, hsa-miR-544a, hsa-miR-4307,
hsa-miR-8061, hsa-miR-7155-5p, hsa-miR-7114-5p, hsa-miR-3616-5p, hsa-miR-4735-5p, hsa-miR-6834-3p, hsa-miR-4259, hsa-miR-4435, hsa-miR-760, hsa-miR-2682-3p, hsa-miR-2681-5p, hsa-miR-371b-3p, hsa-miR-3140-3p, hsa-miR-1305, hsa-miR-4271, hsa-miR-3198, hsa-miR-548a-5p, hsa-miR-502-5p, hsa-miR-2116-3p, hsa-miR-221-3p, hsa-miR-506-3p, hsa-miR-6129, hsa-miR-99b-5p, hsa-miR-4746-3p, hsa-miR-4520-2-3p,
hsa-miR-101-5p, hsa-miR-4514, hsa-miR-34a-5p, hsa-miR-3682-3p, hsa-miR-323b-3p, hsa-miR-6757-5p, hsa-miR-181d-5p, hsa-miR-6795-3p, hsa-let-7f-5p, hsa-miR-1257, hsa-miR-2054, hsa-miR-6858-5p, hsa-miR-576-5p, hsa-miR-4693-5p, hsa-miR-1292-5p, hsa-miR-4308, hsa-miR-219a-1-3p, hsa-miR-5583-5p, hsa-miR-4325, hsa-miR-520d-3p, hsa-miR-134-3p, hsa-miR-656-3p, hsa-miR-505-3p, hsa-miR-4688, hsa-miR-1289,
hsa-miR-3680-3p, hsa-miR-548ab, hsa-miR-4736, hsa-miR-4712-3p, hsa-miR-4782-3p, hsa-miR-30b-5p, hsa-miR-4692, hsa-miR-6812-5p, hsa-miR-125a-3p, hsa-miR-515-5p, hsa-let-7c-3p, hsa-miR-4528, hsa-miR-23b-5p, hsa-miR-301b-3p, hsa-miR-4748, hsa-miR-4522, hsa-miR-455-3p, hsa-miR-4648, hsa-miR-448, hsa-miR-4428, hsa-miR-195-5p, hsa-miR-4653-3p, hsa-miR-541-3p, hsa-miR-6893-5p, hsa-miR-1227-5p,
hsa-miR-6824-5p, hsa-miR-3127-3p, hsa-miR-4533, hsa-miR-6747-3p, hsa-miR-98-5p, hsa-miR-6737-5p, hsa-miR-4708-5p, hsa-miR-4475, hsa-miR-3074-5p, hsa-miR-8070, hsa-miR-548h-5p, hsa-miR-6088, hsa-miR-6886-3p, hsa-miR-4324, hsa-miR-5189-3p, hsa-miR-1262, hsa-miR-296-5p, hsa-miR-1193, hsa-miR-126-5p, hsa-miR-153-5p, hsa-miR-5696, hsa-miR-3675-3p, hsa-miR-4252, hsa-miR-106b-5p, hsa-miR-939-3p,
hsa-miR-874-5p, hsa-let-7b-5p, hsa-miR-6832-3p, hsa-miR-4254, hsa-miR-548d-5p, hsa-miR-3149, hsa-miR-450a-1-3p, hsa-miR-550a-5p, hsa-miR-4649-5p, hsa-miR-342-5p, hsa-miR-4524a-5p, hsa-miR-5006-3p, hsa-miR-548ay-5p, hsa-miR-8066, hsa-miR-4689, hsa-miR-4772-3p, hsa-miR-1252-5p, hsa-miR-4747-5p, hsa-miR-1323, hsa-miR-27a-3p, hsa-miR-1307-3p, hsa-miR-185-5p, hsa-miR-3658, hsa-miR-299-5p, hsa-miR-3978,
hsa-miR-548aw, hsa-miR-6809-3p, hsa-miR-4494, hsa-miR-5047, hsa-miR-190a-3p, hsa-miR-3129-3p, hsa-miR-26a-5p, hsa-miR-4728-5p, hsa-miR-6796-3p, hsa-miR-559, hsa-miR-942-5p, hsa-miR-122b-3p, hsa-miR-3619-3p, hsa-miR-154-3p, hsa-miR-17-5p, hsa-miR-4318, hsa-miR-6833-3p, hsa-miR-519d-5p, hsa-miR-198, hsa-miR-379-5p, hsa-miR-657, hsa-miR-6794-5p, hsa-miR-4651, hsa-miR-4423-5p, hsa-miR-607,
hsa-miR-32-5p, hsa-miR-940, hsa-miR-548az-5p, hsa-miR-487a-3p, hsa-miR-4664-5p, hsa-miR-378i, hsa-miR-548j-3p, hsa-miR-6878-5p, hsa-miR-135a-3p, hsa-miR-378b, hsa-miR-496, hsa-miR-20a-3p, hsa-miR-4537, hsa-miR-24-2-5p, hsa-miR-130b-5p, hsa-miR-6838-5p, hsa-miR-6752-5p, hsa-miR-3668, hsa-miR-3153, hsa-miR-514b-5p, hsa-miR-4433a-3p, hsa-miR-548e-3p, hsa-miR-6856-5p, hsa-miR-6505-5p, hsa-miR-6780b-5p,
hsa-miR-7703, hsa-miR-8059, hsa-miR-3664-5p, hsa-miR-1587, hsa-miR-149-5p, hsa-miR-6789-5p, hsa-miR-944, hsa-miR-3672, hsa-miR-5706, hsa-miR-3652, hsa-miR-3197, hsa-miR-4729, hsa-miR-3170, hsa-miR-4800-5p, hsa-miR-571, hsa-miR-6830-3p, hsa-miR-99a-3p, hsa-miR-6786-5p, hsa-miR-1266-3p, hsa-miR-3150b-3p, hsa-miR-1255b-2-3p, hsa-miR-212-5p, hsa-miR-518a-3p, hsa-miR-1248, hsa-miR-6889-3p,
hsa-miR-199a-5p, hsa-miR-618, hsa-miR-548c-3p, hsa-miR-6739-5p, hsa-miR-151a-3p, hsa-miR-3163, hsa-miR-518c-5p, hsa-miR-302a-3p, hsa-miR-6839-5p, hsa-miR-5586-3p, hsa-miR-5187-5p, hsa-miR-378d, hsa-miR-941, hsa-miR-3157-5p, hsa-miR-6741-3p, hsa-miR-6794-3p, hsa-miR-561-3p, hsa-miR-4781-5p, hsa-miR-3690, hsa-miR-328-3p, hsa-let-7f-1-3p, hsa-miR-6771-3p, hsa-miR-561-5p, hsa-miR-6873-5p, hsa-miR-6852-5p,
hsa-miR-133a-3p, hsa-miR-873-5p, hsa-miR-637, hsa-miR-5196-3p, hsa-miR-655-3p, hsa-miR-181b-5p, hsa-miR-191-5p, hsa-miR-378a-3p, hsa-miR-3201, hsa-miR-27b-5p, hsa-miR-1267, hsa-miR-6778-3p, hsa-miR-3609, hsa-miR-3689b-5p, hsa-miR-6873-3p, hsa-miR-6825-5p, hsa-miR-130b-3p, hsa-miR-4666a-3p, hsa-miR-6720-5p, hsa-miR-339-5p, hsa-miR-6763-5p, hsa-miR-3681-3p, hsa-miR-6512-3p, hsa-miR-212-3p, hsa-miR-539-3p,
hsa-miR-3689e, hsa-miR-148a-5p, hsa-miR-34c-5p, hsa-miR-4711-3p, hsa-miR-6890-5p, hsa-miR-6853-5p, hsa-miR-631, hsa-miR-4763-3p, hsa-miR-3190-5p, hsa-miR-5197-3p, hsa-miR-6756-5p, hsa-miR-2113, hsa-miR-206, hsa-miR-8089, hsa-miR-4480, hsa-miR-605-5p, hsa-miR-526b-5p, hsa-miR-513c-5p, hsa-miR-4722-3p, hsa-miR-4797-3p, hsa-miR-3689d, hsa-miR-4529-3p, hsa-miR-1276, hsa-miR-6842-5p, hsa-miR-519a-3p,
hsa-miR-4284, hsa-miR-145-5p, hsa-miR-660-3p, hsa-miR-3620-5p, hsa-miR-106b-3p, hsa-miR-4434, hsa-miR-659-3p, hsa-miR-4524b-5p, hsa-miR-519e-5p, hsa-miR-374c-5p, hsa-miR-297, hsa-miR-4492, hsa-miR-3605-5p, hsa-miR-3133, hsa-miR-4685-3p, hsa-miR-1301-3p, hsa-miR-132-3p, hsa-miR-3127-5p, hsa-miR-6081, hsa-miR-6885-5p, hsa-miR-4757-5p, hsa-miR-7111-5p, hsa-miR-4502, hsa-miR-200c-3p, hsa-let-7a-3p,
hsa-miR-4764-5p, hsa-miR-215-5p, hsa-miR-510-3p, hsa-miR-1972, hsa-miR-548bb-3p, hsa-miR-2276-3p, hsa-miR-130a-3p, hsa-miR-219a-5p, hsa-miR-4654, hsa-miR-378j, hsa-miR-3944-5p, hsa-miR-30c-2-3p, hsa-miR-1-3p, hsa-miR-6851-5p, hsa-miR-6822-3p, hsa-miR-4306, hsa-miR-6808-5p, hsa-miR-877-3p, hsa-miR-6880-5p, hsa-miR-4687-5p, hsa-miR-5001-5p, hsa-miR-5572, hsa-miR-4660, hsa-miR-323a-3p, hsa-miR-4711-5p,
hsa-miR-4723-5p, hsa-miR-602, hsa-miR-3927-3p, hsa-miR-6877-3p, hsa-miR-646, hsa-miR-429, hsa-miR-6823-5p, hsa-miR-1290, hsa-miR-125b-1-3p, hsa-miR-3134, hsa-miR-4793-3p, hsa-miR-3912-5p, hsa-miR-4696, hsa-miR-30d-5p, hsa-miR-6877-5p, hsa-miR-548as-3p, hsa-miR-421, hsa-miR-19b-2-5p, hsa-miR-1227-3p, hsa-miR-4668-3p, hsa-miR-3926, hsa-miR-4433b-3p, hsa-miR-202-5p, hsa-miR-205-3p, hsa-miR-203a-5p,
hsa-miR-7856-5p, hsa-miR-216a-3p, hsa-miR-6779-3p, hsa-miR-599, hsa-miR-6884-3p, hsa-miR-211-3p, hsa-miR-548w, hsa-miR-489-3p, hsa-miR-6727-3p, hsa-miR-4453, hsa-miR-7850-5p, hsa-miR-432-3p, hsa-miR-889-3p, hsa-miR-1269a, hsa-miR-7162-5p, hsa-miR-654-3p, hsa-miR-5589-3p, hsa-miR-4311, hsa-miR-6130, hsa-miR-370-5p, hsa-miR-5088-3p, hsa-miR-6515-5p, hsa-miR-105-5p, hsa-miR-329-3p, hsa-miR-326,
hsa-miR-6781-3p, hsa-miR-4493, hsa-miR-6082, hsa-miR-890, hsa-miR-3976, hsa-miR-214-5p, hsa-miR-6733-5p, hsa-miR-4713-5p, hsa-miR-190b-5p, hsa-miR-6760-5p, hsa-miR-620, hsa-miR-4635, hsa-miR-425-5p, hsa-miR-4524a-3p, hsa-miR-544b, hsa-miR-619-5p, hsa-miR-9-5p, hsa-miR-1184, hsa-miR-6739-3p, hsa-miR-629-3p, hsa-miR-548c-5p, hsa-miR-100-5p, hsa-miR-217-5p, hsa-miR-3942-3p, hsa-miR-5584-3p,
hsa-miR-4639-3p, hsa-miR-548f-5p, hsa-miR-6793-3p, hsa-miR-1224-5p, hsa-miR-3158-3p, hsa-miR-7854-3p, hsa-miR-1271-3p, hsa-miR-450a-2-3p, hsa-miR-4776-3p, hsa-miR-3121-5p, hsa-miR-454-3p, hsa-miR-6126, hsa-miR-4534, hsa-miR-18b-5p, hsa-miR-3156-5p, hsa-miR-140-5p, hsa-miR-4677-5p, hsa-miR-4464, hsa-miR-7109-5p, hsa-miR-431-3p, hsa-miR-557, hsa-miR-520c-3p, hsa-miR-6747-5p, hsa-miR-106a-5p, hsa-miR-135b-5p,
hsa-miR-512-5p, hsa-miR-7977, hsa-let-7i-5p, hsa-miR-5571-5p, hsa-miR-4659a-3p, hsa-miR-6805-3p, hsa-miR-510-5p, hsa-miR-6811-3p, hsa-miR-548at-3p, hsa-miR-302b-3p, hsa-miR-6133, hsa-miR-4731-5p, hsa-miR-5698, hsa-miR-1245a, hsa-miR-6834-5p, hsa-miR-3126-5p, hsa-miR-6840-5p, hsa-miR-548ap-3p, hsa-miR-3667-3p, hsa-miR-3689a-5p, hsa-miR-3922-5p, hsa-miR-214-3p, hsa-miR-20b-5p, hsa-miR-203a-3p, hsa-miR-4524b-3p,
hsa-miR-3941, hsa-miR-4667-3p, hsa-miR-194-3p, hsa-miR-4773, hsa-miR-411-5p, hsa-miR-211-5p, hsa-miR-5087, hsa-miR-6831-5p, hsa-miR-5088-5p, hsa-miR-6507-5p, hsa-miR-513b-3p, hsa-miR-136-5p, hsa-miR-526b-3p, hsa-miR-605-3p, hsa-miR-373-3p, hsa-miR-4802-3p, hsa-miR-410-3p, hsa-miR-4471, hsa-miR-6885-3p, hsa-miR-4770, hsa-miR-3155a, hsa-miR-6828-5p, hsa-miR-593-3p, hsa-miR-6894-5p, hsa-miR-128-1-5p,
hsa-miR-196b-5p, hsa-miR-204-3p, hsa-miR-4741, hsa-miR-4659b-3p, hsa-miR-6868-5p, hsa-miR-4294, hsa-miR-330-5p, hsa-miR-27b-3p, hsa-miR-495-3p, hsa-miR-548x-3p, hsa-miR-596, hsa-miR-615-3p, hsa-miR-3158-5p, hsa-miR-7150, hsa-miR-1296-5p, hsa-miR-7845-5p, hsa-miR-4701-5p, hsa-miR-548as-5p, hsa-miR-7157-5p, hsa-miR-1247-5p, hsa-miR-3187-5p, hsa-miR-383-3p, hsa-miR-6807-3p, hsa-miR-4776-5p, hsa-miR-5193,
hsa-miR-4656, hsa-miR-4742-5p, hsa-miR-4279, hsa-miR-3182, hsa-miR-8082, hsa-miR-6824-3p, hsa-miR-664a-5p, hsa-miR-507, hsa-miR-3620-3p, hsa-miR-5195-3p, hsa-miR-4251, hsa-miR-7152-5p, hsa-miR-30c-1-3p, hsa-miR-6744-3p, hsa-miR-1283, hsa-miR-193a-3p, hsa-miR-6875-3p, hsa-miR-320a-3p, hsa-miR-6738-3p, hsa-miR-3611, hsa-miR-424-5p, hsa-miR-4722-5p, hsa-miR-877-5p, hsa-miR-324-3p, hsa-miR-6845-3p,
hsa-miR-3125, hsa-miR-6867-5p, hsa-miR-1264, hsa-miR-548ah-5p, hsa-miR-548bb-5p, hsa-miR-26b-5p, hsa-miR-4712-5p, hsa-miR-548am-5p, hsa-miR-587, hsa-miR-146b-5p, hsa-miR-133b, hsa-miR-6803-5p, hsa-miR-378c, hsa-miR-6795-5p, hsa-miR-3154, hsa-miR-6804-5p, hsa-miR-192-5p, hsa-miR-4486, hsa-miR-376a-5p, hsa-miR-548z, hsa-miR-4793-5p, hsa-miR-5699-5p, hsa-miR-8073, hsa-miR-6788-5p, hsa-miR-4675,
hsa-miR-362-3p, hsa-miR-29b-3p, hsa-miR-4667-5p, hsa-miR-6829-5p, hsa-miR-3194-3p, hsa-miR-516b-3p, hsa-miR-3175, hsa-miR-7154-3p, hsa-miR-548aq-3p, hsa-miR-7110-5p, hsa-miR-222-3p, hsa-miR-4646-5p, hsa-miR-499b-5p, hsa-miR-5196-5p, hsa-miR-4775, hsa-miR-665, hsa-miR-3934-3p, hsa-miR-4699-3p, hsa-miR-4424, hsa-miR-6749-5p, hsa-miR-548ap-5p, hsa-miR-30c-5p, hsa-miR-4315, hsa-miR-363-5p, hsa-miR-155-5p,
hsa-miR-422a, hsa-miR-1182, hsa-miR-4301, hsa-miR-3148, hsa-miR-3160-3p, hsa-miR-484, hsa-miR-371a-5p, hsa-miR-8081, hsa-miR-6077, hsa-miR-483-3p, hsa-miR-6506-5p, hsa-miR-4763-5p, hsa-miR-7843-3p, hsa-miR-122-5p, hsa-miR-3144-3p, hsa-miR-892a, hsa-miR-6797-5p, hsa-miR-504-5p, hsa-miR-1207-5p, hsa-miR-196a-3p, hsa-miR-21-5p, hsa-miR-373-5p, hsa-miR-376c-3p, hsa-miR-155-3p, hsa-miR-5703,
hsa-miR-4468, hsa-miR-3671, hsa-miR-6745, hsa-miR-548aq-5p, hsa-miR-3929, hsa-miR-4794, hsa-miR-325, hsa-miR-380-3p, hsa-miR-6847-5p, hsa-miR-5689, hsa-miR-650, hsa-miR-4645-5p, hsa-miR-1468-3p, hsa-miR-4467, hsa-miR-1253, hsa-miR-30b-3p, hsa-miR-4698, hsa-miR-4791, hsa-miR-1285-3p, hsa-miR-7158-5p, hsa-miR-548ae-3p, hsa-miR-518f-3p, hsa-miR-6859-5p, hsa-miR-4719, hsa-miR-6086,
hsa-miR-518c-3p, hsa-miR-1200, hsa-miR-8079, hsa-miR-1205, hsa-miR-5186, hsa-miR-548au-3p, hsa-miR-3191-5p, hsa-miR-6515-3p, hsa-miR-186-3p, hsa-miR-6769b-5p, hsa-miR-19a-5p, hsa-miR-302a-5p, hsa-miR-3689f, hsa-miR-7844-5p, hsa-miR-150-5p, hsa-miR-4276, hsa-miR-137-3p, hsa-miR-513a-3p, hsa-miR-5197-5p, hsa-miR-299-3p, hsa-miR-7111-3p, hsa-miR-761, hsa-miR-5590-5p, hsa-miR-381-3p, hsa-miR-193b-3p,
hsa-miR-6846-3p, hsa-miR-558, hsa-miR-6890-3p, hsa-miR-449b-5p, hsa-miR-4446-5p, hsa-miR-555, hsa-miR-1470, hsa-miR-5690, hsa-miR-30a-5p, hsa-miR-6743-5p, hsa-miR-200b-3p, hsa-miR-628-3p, hsa-miR-490-3p, hsa-miR-6847-3p, hsa-miR-3612, hsa-miR-22-3p, hsa-miR-4430, hsa-miR-5009-5p, hsa-miR-1231, hsa-miR-8085, hsa-miR-624-3p, hsa-miR-7159-3p, hsa-miR-4270, hsa-miR-3161, hsa-miR-539-5p,
hsa-miR-1304-3p, hsa-miR-328-5p, hsa-miR-5692b, hsa-miR-6765-5p, hsa-miR-548i, hsa-miR-513a-5p, hsa-miR-374b-5p, hsa-miR-6758-3p, hsa-miR-6888-5p, hsa-miR-578, hsa-miR-7-5p, hsa-miR-6746-5p, hsa-miR-6832-5p, hsa-miR-4531, hsa-miR-6512-5p, hsa-miR-1343-3p, hsa-miR-488-3p, hsa-miR-3714, hsa-miR-4538, hsa-miR-4662a-3p, hsa-miR-548aa, hsa-miR-3529-5p, hsa-miR-6783-3p, hsa-miR-139-3p, hsa-miR-6837-3p,
hsa-miR-4278, hsa-miR-6766-5p, hsa-let-7d-5p, hsa-miR-4263, hsa-miR-204-5p, hsa-miR-1275, hsa-miR-574-5p, hsa-miR-4266, hsa-miR-532-3p, hsa-miR-24-1-5p, hsa-miR-412-3p, hsa-miR-3916, hsa-miR-518b, hsa-miR-4789-3p, hsa-miR-3667-5p
